# Toe extensor amyotrophy

Organism: Homo sapiens
Source: Human Phenotype Ontology gene annotations

Atrophy of the extensor digitorum longus muscles, which mediate extension of the toes.

Genes with this phenotype in their diseases (2):
- LMNA (lamin A/C): Charcot-Marie-Tooth disease type 2B1 (ORPHA:98856, frequent)
- MYH7 (myosin heavy chain 7): Laing distal myopathy (ORPHA:59135, very frequent); MYH7-related skeletal myopathy (OMIM:160500)

Identifier: HP:0011916
Parent terms: is a Abnormality of the foot musculature
